Organism: Nakaseomyces glabratus CBS 138
Source: Gene Ontology annotations
Aspect: biological process
Evidence codes: IEA electronic annotation

Genes annotated directly (1):
- CAGL0M11682g: acts upstream of or within, IEA

GO term: protein homooligomerization
The process of creating protein oligomers, compounds composed of a small number, usually between three and ten, of identical component monomers. Oligomers may be formed by the polymerization of a number of monomers or the depolymerization of a large protein polymer.
Identifier: GO:0051260
Synonyms: protein homooligomer assembly; protein homooligomer biosynthesis; protein homooligomer biosynthetic process; protein homooligomer formation
Parent terms: is a protein complex oligomerization
